Set: 16204010-SuppTable
Species: Homo sapiens
Database: Harmonizome dataset GeneSigDB Published Gene Signatures
Study: PMID:16204010
Link: http://genesigdb.org/genesigdb/signaturedetail.jsp?signatureId=16204010-SuppTable
Set type: PubMedID
Association: gene-PubMedID associations by PubMedID of publication reporting gene signature
Measurement: association by data aggregation

Genes (57):
- ADGRB3 (adhesion G protein-coupled receptor B3)
- ADRA2A (adrenoceptor alpha 2A)
- ALMS1 (ALMS1 centrosome and basal body associated protein)
- APBA3 (amyloid beta precursor protein binding family A member 3)
- ARID3A (AT-rich interaction domain 3A)
- ATXN2 (ataxin 2)
- BAX (BCL2 associated X, apoptosis regulator)
- BCR (BCR activator of RhoGEF and GTPase)
- CCL1 (C-C motif chemokine ligand 1)
- CEBPA (CCAAT enhancer binding protein alpha)
- CFTR (CF transmembrane conductance regulator)
- CTBP1 (C-terminal binding protein 1)
- EPHB2 (EPH receptor B2)
- EPHB3 (EPH receptor B3)
- FABP3 (fatty acid binding protein 3)
- GBP1 (guanylate binding protein 1)
- GM2A (ganglioside GM2 activator)
- GRM1 (glutamate metabotropic receptor 1)
- GTF2E2 (general transcription factor IIE subunit 2)
- GTF2IRD2 (GTF2I repeat domain containing 2)
- GUCY1A2 (guanylate cyclase 1 soluble subunit alpha 2)
- HEXA (hexosaminidase subunit alpha)
- ICAM2 (intercellular adhesion molecule 2)
- IDS (iduronate 2-sulfatase)
- IFIT1 (interferon induced protein with tetratricopeptide repeats 1)
- IFNAR2 (interferon alpha and beta receptor subunit 2)
- IGLC2 (immunoglobulin lambda constant 2)
- IL18RAP (interleukin 18 receptor accessory protein)
- ITGB4 (integrin subunit beta 4)
- LAT (linker for activation of T cells)
- LINC01587 (long independently transcribed non-coding RNA 1587)
- LOX (lysyl oxidase)
- MAD1L1 (mitotic arrest deficient 1 like 1)
- MKNK1 (MAPK interacting serine/threonine kinase 1)
- MRPL33 (mitochondrial ribosomal protein L33)
- NFAT5 (nuclear factor of activated T cells 5)
- NFIB (nuclear factor I B)
- NPPA (natriuretic peptide A)
- OSBPL8 (oxysterol binding protein like 8)
- PDE4DIP (phosphodiesterase 4D interacting protein)
- PRDM2 (PR/SET domain 2)
- PRP4K (pre-mRNA processing factor kinase PRP4K)
- RASSF1 (Ras association domain family member 1)
- RB1 (RB transcriptional corepressor 1)
- RGS12 (regulator of G protein signaling 12)
- RGS4 (regulator of G protein signaling 4)
- RGS6 (regulator of G protein signaling 6)
- S100A2 (S100 calcium binding protein A2)
- SF3B1 (splicing factor 3b subunit 1)
- SKIL (SKI like proto-oncogene)
- SNTB2 (syntrophin beta 2)
- SPAG9 (sperm associated antigen 9)
- TBX5 (T-box transcription factor 5)
- THBS1 (thrombospondin 1)
- UBE2L3 (ubiquitin conjugating enzyme E2 L3)
- UTY (ubiquitously transcribed tetratricopeptide repeat containing, Y-linked)
- ZBTB17 (zinc finger and BTB domain containing 17)
